# RMFR

Organism: Caenorhabditis elegans
Source: Alliance of Genome Resources curated wild-type expression

Ring motor neuron/interneuron

Genes expressed here (29):
- C35E7.11 (Glutamic acid-rich protein-like): (Nematoda Life Stage, in situ reporter) PMID:15693946
- ceh-100 (Homeobox domain-containing protein): (L4 larva Ce, expression assay) PMID:32814896
- ceh-21 (Homeobox protein ceh-21): (L4 larva Ce, in situ reporter) PMID:32814896
- ceh-27 (Homeobox domain-containing protein): (L4 larva Ce, in situ reporter) PMID:32814896
- ceh-30 (Homeobox protein ceh-30): (L4 larva Ce, in situ reporter) PMID:32814896
- ceh-38 (Homeobox protein ceh-38;One cut domain family member): (L4 larva Ce, in situ reporter) PMID:32814896
- ceh-39 (Homeobox protein ceh-39): (L4 larva Ce, in situ reporter) PMID:32814896
- ceh-41 (Homeobox domain-containing protein): (L4 larva Ce, in situ reporter) PMID:32814896
- ceh-44 (Homeobox protein cut-like ceh-44): (L4 larva Ce, expression assay) PMID:32814896
- ceh-48 (One cut domain family member): (L4 larva Ce, in situ reporter) PMID:32814896
- ceh-58 (Homeobox domain-containing protein): (L4 larva Ce, expression assay) PMID:32814896
- ceh-74 (Homeobox domain-containing protein): (L4 larva Ce, in situ reporter) PMID:32814896
- ceh-82 (Homeobox domain-containing protein): (L4 larva Ce, in situ reporter) PMID:32814896
- ceh-88 (Homeobox domain-containing protein): (L4 larva Ce, in situ reporter) PMID:32814896
- ceh-89 (Homeodomain-only protein): (L4 larva Ce, expression assay) PMID:32814896
- cho-1 (High-affinity choline transporter 1): (Nematoda Life Stage, in situ reporter) PMID:26705699
- cog-1 (Homeobox domain-containing protein): (L4 larva Ce, in situ reporter) PMID:32814896
- dop-2 (Dopamine receptor 2): (Nematoda Life Stage, in situ reporter) PMID:33378642
- dop-6 (G-protein coupled receptors family 1 profile domain-containing protein): (Nematoda Life Stage, in situ reporter) PMID:33378642
- flp-12 (FMRF-Like Peptide): (Nematoda Life Stage, in situ reporter) PMID:33378642
- glr-1 (Glutamate receptor 1): (Nematoda Life Stage, in situ reporter) PMID:33378642
- lgc-38 (Gamma-aminobutyric acid receptor subunit beta): (Nematoda Life Stage, in situ reporter) PMID:27740909
- lim-4 (LIM/homeobox protein lim-4): (L4 larva Ce, in situ reporter) PMID:32814896; (Nematoda Life Stage, in situ reporter) PMID:33378642
- lin-41 (Protein lin-41): (Nematoda Life Stage, expression assay) PMID:35622497
- mpz-1 (PDZ domain-containing protein): (Nematoda Life Stage, in situ reporter) PMID:16890216
- ser-1 (G-protein coupled receptors family 1 profile domain-containing protein): (Nematoda Life Stage, in situ reporter) PMID:16890216
- unc-17 (Vesicular acetylcholine transporter unc-17): (Nematoda Life Stage, in situ reporter) PMID:26705699
- unc-42 (Homeobox protein unc-42): (Nematoda Life Stage, expression assay) PMID:34165428; (Nematoda Life Stage, in situ reporter) PMID:33378642; 1 more
- zag-1 (Zinc finger E-box-binding homeobox protein zag-1): (L4 larva Ce, in situ reporter) PMID:32814896; (Nematoda Life Stage, in situ reporter) PMID:30291162

Identifier: WBbt:0005018
Parent terms: is a head neuron; is a RMF; part of ventral ganglion (ant)
